# cerebral amyloid angiopathy

Organism: Homo sapiens
Source: Rat Genome Database disease ontology annotations
Evidence codes: EXP inferred from experiment; IAGP association of genotype and phenotype; IDA direct assay; IEA electronic annotation; IEP expression pattern; ISO sequence orthology; ISS sequence or structural similarity

An amyloidosis where amyloid protein progressively deposits in cerebral blood vessel walls with subsequent degenerative vascular changes that usually result in spontaneous cerebral hemorrhage, ischemic lesions and progressive dementia.

Genes annotated directly (10):
- APP (amyloid beta precursor protein): EXP from CTD PMID:21520056; EXP from CTD PMID:31939705
- MME (membrane metalloendopeptidase): severity, IDA PMID:21382117; IEP PMID:17021406
- AQP4 (aquaporin 4): IEP PMID:21107133
- AOC3 (amine oxidase copper containing 3): IEP PMID:17393059
- APOE (apolipoprotein E): EXP from CTD PMID:11061249
- ITM2B (integral membrane protein 2B): ISS from MouseDO
- PSEN1 (presenilin 1): IEA from GAD PMID:15118671
- OLR1 (oxidized low density lipoprotein receptor 1): IAGP PMID:16328515
- APOA1 (apolipoprotein A1): ISO PMID:20739292
- CCR1 (C-C motif chemokine receptor 1): IEP PMID:14595653

Further genes annotated to more specific terms (2):
CFHR1, CST3

Identifier: DOID:9246
Synonyms: amyloid angiopathy; Amyloidosis - cerebral; cerebral amyloid angiopathies; congophilic angiopathies; Congophilic Angiopathy; Dutch hereditary cerebral amyloid angiopathy
Parent terms: is a cerebral arterial disease; is a inherited metabolic disorder; is a amyloidosis
Child terms with annotated genes: CST3-related cerebral amyloid angiopathy (3); APP-related cerebral amyloid angiopathy (2); ITM2B-related cerebral amyloid angiopathy 1 (1); ITM2B-related cerebral amyloid angiopathy 2 (1)
